CHUK
Homo sapiens, Harmonizome dataset Pathway Commons Protein-Protein Interactions

conserved helix-loop-helix ubiquitous kinase. This gene encodes a member of the serine/threonine protein kinase family. The encoded protein, a component of a cytokine-activated protein complex that is an inhibitor of the essential transcription factor NF-kappa-B complex, phosphorylates sites that trigger the degradation of the inhibitor via the ubiquination pathway, thereby activating the transcription factor. [provided by RefSeq, Jul 2008] (NCBI Entrez Gene Database, 1147)

Link: http://www.ncbi.nlm.nih.gov/gene/1147
Set type: interacting protein
Association: protein-protein associations from low-throughput or high-throughput protein-protein interaction data
Measurement: association by data aggregation

Genes (551):
ABL2 ACACA ACTB ACTBL2 ACTC1 ACTG1 ACTG2 AFDN AGO1 AGO2 AHSA1 AIP AKAP8L AKT1 AKT2 AKT3 ALYREF ANKHD1 ANKMY2 ANKRD28 ANXA2 AP2A1 AP2A2 AP2B1 AP3B2
AP3D1 ARAF ARHGAP17 ARHGAP21 ARHGEF11 ARHGEF12 ARHGEF6 ARPC5L ARR3 ARRB1 ARRB2 ATG16L2 AURKA AURKB BAG2 BBC3 BCL10 BCL2 BCLAF1 BOLA2 BSN BTRC C1QBP CACYBP CALD1
CALM1 CAMK2D CAPN1 CAPZA1 CAPZA2 CARD11 CASP8 CCDC117 CCND1 CCT6A CDC37 CDC37L1 CDC40 CDC73 CDK1 CDK11A CDK11B CDK13 CDK3 CDK4 CDK7 CDK9 CDKN1B CENPF CEP97
CFL1 CHEK1 CHORDC1 CLIC1 CLK3 CLNS1A CLTA CLTB CLTC CLU CNOT6 CNTN2 COPB2 COPRS COPS3 COPS5 CPNE1 CREBBP CSF2RA CSN2 CSNK1A1 CSNK1A1L CSNK2A1 CTNNA1 CTNNB1
CTNND1 CTPS1 CTTN CUEDC2 CUL1 CUL5 CXCL10 DBN1 DCD DDR1 DDX1 DDX17 DDX3X DDX5 DGKE DGKZ DHX15 DHX29 DHX40 DKC1 DNAJB1 DNAJB6 DNAJC7 DUSP1 DYNC1H1
ECSIT EEF1A1 EEF1A2 EEF2 EFTUD2 EGFR EGLN1 EGLN3 EIF2AK2 EIF2AK4 EIF3B EIF4B ELAVL1 ELP1 EP300 EPB41L3 ERBB2 ERBIN ERC1 ERH ESR1 FADD FANCA FAS FASLG
FASN FBL FBXW11 FBXW7 FER FKBP4 FKBP5 FKBPL FLII FLNA FOXA2 FOXO3 G3BP2 GAPDH GLG1 GLMN GSN GTF2I H1-1 H1-10 H1-2 H1-6 H2AC21 H2AX H2BC17
H3-4 H3C15 HDAC2 HMGB1 HNRNPA0 HNRNPA1 HNRNPC HNRNPD HNRNPF HNRNPH1 HNRNPH2 HNRNPK HNRNPM HNRNPR HNRNPU HSP90AA1 HSP90AB1 HSPA1B HSPA1L HSPA2 HSPA5 HSPA6 HSPA8 HSPA9 HSPB1
HTATSF1 HTT IFIH1 IGF2BP1 IKBKB IKBKE IKBKG ILF3 ILK IQGAP2 IRAK1 IRAK2 IRAK4 IRF5 IRF7 IRS1 KCNAB1 KEAP1 KHNYN KIFBP KPNA2 KPNA3 KPNB1 LBR LEO1
LIMA1 LRP11 LRPPRC LRRC40 LY96 MAGED1 MALT1 MAP1B MAP3K1 MAP3K11 MAP3K14 MAP3K3 MAP3K4 MAP3K7 MAP3K8 MAPK1 MASP1 MAVS MCC MCCC2 MCM3 MCM4 MCMBP MMP16 MOB1A
MTIF2 MYC MYD88 MYH10 MYH14 MYH9 MYL12A MYL6 MYLK2 MYO1C MYO1D MYOCD NAA10 NAP1L1 NCOA2 NCOA3 NCOR1 NCOR2 NEDD8 NFKB1 NFKB2 NFKBIA NFKBIB NFKBIE NFKBIL1
NGF NGFR NKTR NLRC5 NLRP2 NLRP4 NOD1 NOD2 NOLC1 NONO NOP10 NOP56 NOTCH3 NPM1 NR2C2 NR3C1 NSUN2 NTRK1 NUCLEOLIN NUDC NUDCD3 NUP98 NYNRIN P4HB PABPC1
PABPC3 PABPC4 PAF1 PAK5 PAX8 PDCD2 PDE4D PDPK1 PEBP1 PFKFB3 PHKA2 PIAS1 PIK3C2A PKM PNPLA2 POLR1A POLR1B POLR1C POLR1D POLR1E POLR1F POLR1G POLR2E POLR2H POLR2L
POTEKP PPIA PPID PPM1A PPM1B PPP1CA PPP1R12A PPP2CA PPP2R1A PPP5C PPP6C PPP6R1 PPP6R2 PRKCA PRKCB PRKCD PRKCE PRKCG PRKCH PRKCI PRKCQ PRKCZ PRKDC PRMT1 PRMT5
PRP4K PRPF8 PRR14L PSMD9 PTBP1 PTGES3 PTPN11 PYCARD PYGL RAB11FIP5 RADX RAE1 RAF1 RANGAP1 RASAL2 RBCK1 RBM10 REL RELA RELB RIGI RIPK1 RIPK2 RIPK3 RNF135
RNF31 ROCK2 RPA1 RPAP3 RPL11 RPL12 RPL14 RPL15 RPL18 RPL19 RPL21 RPL22 RPL26 RPL27 RPL28 RPL3 RPL30 RPL31 RPL35 RPL35A RPL36 RPL4 RPL6 RPL7 RPL7A
RPL8 RPLP0 RPLP1 RPLP2 RPN2 RPS11 RPS13 RPS17 RPS19 RPS2 RPS3 RPS3A RPS4X RPS6 RPS6KA1 RPS6KA3 RPS6KA4 RPS6KA6 RPS7 RPS8 S100A9 SACK1H SAG SASH1 SCRIB
SCYL2 SDC3 SDHA SEC16A SERBP1 SF3B1 SF3B2 SF3B3 SFPQ SHARPIN SKP1 SLC1A2 SMAD2 SMAD3 SMYD3 SNRNP200 SNRPD1 SNRPD2 SPAG9 SPIN1 SPIN3 SPINDOC SPTAN1 SPTBN1 SQSTM1
SRC SRPK1 SRPK2 SRRM2 STAP2 STAT1 STK38 STUB1 SUGT1 SYNE2 TAB1 TAB2 TAB3 TANK TARS2 TAX1BP1 TBK1 TCOF1 TEDC1 TFIP11 TGFBR1 THRAP3 TICAM1 TIRAP TLR1
TLR2 TLR3 TLR4 TLR6 TMOD3 TMPO TNF TNFAIP3 TNFRSF10A TNFRSF10B TNFRSF1A TNFRSF1B TNFSF10 TNIP1 TNIP2 TOMM34 TP53 TP63 TP73 TPM3 TPX2 TRADD TRAF1 TRAF2 TRAF3IP2
TRAF4 TRAF6 TRIM21 TRIM25 TRIM27 TRIM28 TRIM40 TRPC4AP TRPV4 TTC4 TTC9C TUBA1A TUBA1C TUBA3C TUBA4A TUBA8 TUBB TUBB2A TUBB3 TUBB4A TUBB4B UBA52 UBB UBC UBE2E3
UBE2I UBE2N UBE2V1 UBR5 UNC45A UPF1 URI1 USP19 USP9X VCP VIM VPS35 WDR26 WDR77 WEE1 XRCC5 XRCC6 YBX1 YBX3 YWHAB YWHAE YWHAG YWHAH YWHAQ ZBP1
ZRANB2
